Organism: Gallus gallus
Source: miEAA, miRBase Seed family mature

microRNAs (2):
- gga-miR-7460-3p
- gga-miR-1738

microRNA set: CUGACUG
